Human betaherpesvirus 7 envelope glycoprotein B (gene: U39)
Homo sapiens, Enrichr library Virus-Host PPI P-HIPSTer 2020

Set type: human proteins that interact, or are predicted to interact, with a virus or viral protein
Resource: http://phipster.org/

Genes (14):
- RBL2 (RB transcriptional corepressor like 2)
- RAB44 (RAB44, member RAS oncogene family)
- YWHAG (tyrosine 3-monooxygenase/tryptophan 5-monooxygenase activation protein gamma)
- YWHAE (tyrosine 3-monooxygenase/tryptophan 5-monooxygenase activation protein epsilon)
- YWHAB (tyrosine 3-monooxygenase/tryptophan 5-monooxygenase activation protein beta)
- RAB26 (RAB26, member RAS oncogene family)
- SFN (stratifin)
- RBL1 (RB transcriptional corepressor like 1)
- RAB21 (RAB21, member RAS oncogene family)
- RAB3B (RAB3B, member RAS oncogene family)
- YWHAZ (tyrosine 3-monooxygenase/tryptophan 5-monooxygenase activation protein zeta)
- YWHAH (tyrosine 3-monooxygenase/tryptophan 5-monooxygenase activation protein eta)
- YWHAQ (tyrosine 3-monooxygenase/tryptophan 5-monooxygenase activation protein theta)
- RB1 (RB transcriptional corepressor 1)
